Phenotype: normal nuclear MIS12/MIND complex binding
Species: Schizosaccharomyces pombe
Database: PomBase single-locus phenotype annotations
Description: A molecular function phenotype in which the binding of one protein to the nuclear MIS12/MIND complex is normal (i.e. indistinguishable from wild type). The protein whose binding to the complex is assayed may be encoded by the mutated gene, or may be encoded by a different gene.
Identifier: FYPO:0006798
Synonyms: normal nuclear MIS12/MIND complex binding during vegetative growth
Parent terms: is a normal protein complex binding

Genes whose perturbation gives this phenotype (1):
- cnp3 (centromere protein): cnp3-1-73 (partial_amino_acid_deletion, Not assayed or wild type, Co-immunoprecipitation experiment) PMID:29180432; cnp3-1-60 (partial_amino_acid_deletion, Not assayed or wild type, Co-immunoprecipitation experiment) PMID:29180432; cnp3-1-110 (partial_amino_acid_deletion, Not assayed or wild type, Co-immunoprecipitation experiment) PMID:29180432; 4 more
